Organism: Homo sapiens
Source: Enrichr library HuBMAP ASCTplusB augmented 2022
Set type: marker genes of a cell type
Resource: https://hubmapconsortium.github.io/ccf-asct-reporter/

Genes (102):
TRBC2 CD8A KLRF1 CXCR3 TCF7 GZMB UBASH3A CLIC3 TRBC1 SH2D2A CARD11 PLAAT4 LBH FCMR JAKMIP1 DTHD1 ZNF831 GZMH TRGV10 TRGC2 NLRC3 CD6 EOMES SLA2 PTGDR
CD160 TMEM204 MYBL1 KLRB1 CX3CR1 PVRIG PYHIN1 TIGIT IL32 GIMAP5 TRGC1 FLT3LG CST7 S1PR5 THEMIS TRAC GZMA TBX21 PCED1B GZMM SKAP1 TBC1D10C ITK SLAMF6 FCRL6
CD3E CD8B CD96 CTSW PDZD4 ZAP70 RP11-1094M14.8 LEF1 PRKCQ S1PR4 FCGR3A IL2RB PTPRCAP GZMK XCL2 GRAP2 GNLY CD7 CCL5 CD2 SCML4 SIRPG IKZF3 FGFBP2 CD3D
GIMAP1 CD5 PRF1 NCR3 SH2D1A SEPTIN1 FASLG ZNF683 SAMD3 ADGRG5 SPOCK2 CD247 TRDC IL18RAP SH2D1B BCL11B FCRL3 NKG7 IL12RB1 TC2N CD3G SPON2 MAL KLRK1 CD27
TRAT1 LCK

Gene set: Mature Natural Killer cell - Blood
